Set: ZNF738
Species: Homo sapiens
Database: Enrichr library Enrichr Submissions TF-Gene Coocurrence
Set type: genes that most often occur with a transcription factor in gene lists submitted by users
Resource: http://amp.pharm.mssm.edu/Enrichr

Genes (299):
SLC71A3P, PDPK1, DDR2, IL18, MELTF, SERPINB8, CBX5, FKBP14, ZNF708, NIBAN1, CDC25A, NDRG1, CHEK1, CDC20, CKAP2, ZNF681, ZNF141, KIF11, MCM8, CENPF, JUN, CDKN3, CEP55, OCIAD1, MELK,
FANCA, MLLT11, PLK1, LRRFIP1, CSRP2, PXDN, PRC1, TMSB15A, DDIT4, ZNF714, IGFBP2, NUF2, ERAP2, CHEK2, PCLAF, H1-0, EGR1, DUSP19, GLDC, GJC1, MCM3, ZNF273, SGK1, MAGT1, ANLN,
HMGB2, TIMELESS, BLM, ZNF737, FOS, HOOK1, ZNF14, EPRS1, NCOA3, E2F7, ZNF430, NUBPL, SCD, HELLS, RFC4, TNFRSF21, MND1, IL17RD, SOX4, BLZF1, TXNIP, FZD9, ZNF486, CHRNA5, HERC5,
CENPU, FYN, ID2, DAPP1, LRRC37BP1, BCL11A, CENPK, NFKBIA, RNF125, MT2A, LRIG1, HSPA1A, DMC1, STRIP2, C2orf69, HNRNPU, N4BP2, ZNF253, ZNF100, ABCB1, ORC1, USP49, CDC7, CD24, TET1,
IFI6, ARHGAP42, PRKCSH, CCDC125, NASP, PARP1, TTK, RHOBTB3, PLK4, TP53INP1, ZNF300, MRPS12, EZH2, CCN2, ZNF493, PRNP, PNPT1, LCOR, FKTN, RTKN2, BTG1, CDCA7, FANCI, GINS1, HOOK2,
XTBD1, MYB, CXCR4, MCM4, CENPW, DDX51, PHGDH, CENPE, NREP, DNMT3B, GDF15, PMAIP1, BRIP1, ZNF519, MYBL2, BHLHE40, KIF15, CCND2, CDCA5, CCBE1, RAD51AP1, INIP, MCM2, MCM7, CHAF1A,
ZNF675, ZNF254, CYFIP2, AURKA, BIRC3, UHRF1, FGFR1, ID3, ALPP, ZIC2, CCNA2, ZNF608, DEK, PIMREG, ZWINT, XRCC2, MDK, AURKB, RRM1, GINS2, MCM6, ZMAT3, ZNF682, HSD17B7, DTL,
ZNF626, TMPO, SGK3, BMS1P1, HMMR, SEMA6A, RAD54L, MCM10, CKS2, ZNF93, CDT1, AIF1L, OIP5, TUBB2A, CHD7, ZNF90, ORC6, DSCC1, LAPTM4B, H4C3, ZNF138, CREB1, AHR, HJURP, GPM6B,
NUSAP1, MYH10, PRIM1, ZNF680, UBE2T, PPA2, EFNA2, SPARC, PRXL2A, ZNF69, UBE2C, KIF14, ZNF431, IER3, GALNT3, CDK1, ASPM, TPX2, ID1, ABRAXAS1, TUBB2B, STRBP, RRM2, ECT2, DLGAP5,
PBK, ZNF577, PSIP1, SAT1, POLR1B, MARCKSL1, KIF20B, EID2B, ITM2C, BRCA1, ZNF549, SLC25A51, BAMBI, DNA2, COLEC11, TCAF1, MKI67, QPRT, GPI, CCNB1, NDC80, SLC7A5, CCNE2, ZNF223, FNBP1L,
PKN1, ENAH, LRP8, SHCBP1, CCNB2, MSH6, TMEM97, ZIK1, WEE1, TMEM106A, HMGCS1, DUSP1, CENPV, TUBA1A, MCM5, BUB1B, C21orf58, IRS2, BUB1, ZNF850, ZNF786, SINHCAF, ATAD5, ZNF876P, RGS2,
ZNF107, IGF2BP3, MBD4, ZNF652, LGALS1, MBTD1, DEPDC1B, EFNB2, ZNF85, MAD2L1, MSH2, ZNF91, DPYSL2, SLC2A3, TYMS, KNTC1, CDK6, ZNF43, SERPINE2, E2F8, TOP2A, CTDSP2, ADM, CDKN1A
